# regulation of branching involved in salivary gland morphogenesis

Organism: Canis lupus familiaris
Source: Gene Ontology annotations
Aspect: biological process
Evidence codes: IBA biological aspect of ancestor; IEA electronic annotation

Any process that modulates the rate, frequency, or extent of branching morphogenesis in the salivary gland epithelium.

Genes annotated directly (1):
- BTBD7 (BTB domain containing 7): involved in, IBA; IEA

Identifier: GO:0060693
Parent terms: is a regulation of morphogenesis of a branching structure; is a regulation of morphogenesis of an epithelium; is a regulation of animal organ morphogenesis
Regulates: regulates branching involved in salivary gland morphogenesis
